Epithelial hyperplasia
Homo sapiens, DisGeNET, all sources

UMLS: C0014599
Class: Disease or Syndrome

Score below 0.1, mostly text-mined (63):
- TP53 (tumor protein p53)
- CD44 (CD44 molecule (IN blood group))
- CTNNB1 (catenin beta 1)
- REN (renin)
- BRCA1 (BRCA1 DNA repair associated)
- CRK (CRK proto-oncogene, adaptor protein)
- MAPK14 (mitogen-activated protein kinase 14)
- CYP2E1 (cytochrome P450 family 2 subfamily E member 1)
- EMP1 (epithelial membrane protein 1)
- EPHB2 (EPH receptor B2)
- ERBB2 (erb-b2 receptor tyrosine kinase 2)
- EZH2 (enhancer of zeste 2 polycomb repressive complex 2 subunit)
- FANCD2 (FA complementation group D2)
- FGF7 (fibroblast growth factor 7)
- FOXM1 (forkhead box M1)
- GPER1 (G protein-coupled estrogen receptor 1)
- IFI27 (interferon alpha inducible protein 27)
- IL5 (interleukin 5)
- IL10 (interleukin 10)
- IL11 (interleukin 11)
- IL13 (interleukin 13)
- IL17A (interleukin 17A)
- KRAS (KRas proto-oncogene, GTPase)
- KRT14 (keratin 14)
- TACSTD2 (tumor associated calcium signal transducer 2)
- MMP10 (matrix metallopeptidase 10)
- PIP (prolactin induced protein)
- MAPK1 (mitogen-activated protein kinase 1)
- MAPK8 (mitogen-activated protein kinase 8)
- PSMD9 (proteasome 26S subunit, non-ATPase 9)
- RAG2 (recombination activating 2)
- RPL36A (ribosomal protein L36a)
- CCL11 (C-C motif chemokine ligand 11)
- SPP1 (secreted phosphoprotein 1)
- TFF2 (trefoil factor 2)
- TNFRSF1B (TNF receptor superfamily member 1B)
- TYRP1 (tyrosinase related protein 1)
- UBE3A (ubiquitin protein ligase E3A)
- SCGB1A1 (secretoglobin family 1A member 1)
- AIMP2 (aminoacyl tRNA synthetase complex interacting multifunctional protein 2)
- NRP1 (neuropilin 1)
- TRPA1 (transient receptor potential cation channel subfamily A member 1)
- KLF4 (KLF transcription factor 4)
- GRAP2 (GRB2 related adaptor protein 2)
- HAND2 (heart and neural crest derivatives expressed 2)
- TBPL1 (TATA-box binding protein like 1)
- TRAP1 (TNF receptor associated protein 1)
- ZNRD2 (zinc ribbon domain containing 2)
- AHSA1 (activator of HSP90 ATPase activity 1)
- DCTN6 (dynactin subunit 6)
- RIPK3 (receptor interacting serine/threonine kinase 3)
- RASSF1 (Ras association domain family member 1)
- SUZ12 (SUZ12 polycomb repressive complex 2 subunit)
- RNF19A (ring finger protein 19A, RBR E3 ubiquitin protein ligase)
- POLDIP2 (DNA polymerase delta interacting protein 2)
- HILPDA (hypoxia inducible lipid droplet associated)
- TMED7 (transmembrane p24 trafficking protein 7)
- ERRFI1 (ERBB receptor feedback inhibitor 1)
- EAF2 (ELL associated factor 2)
- MLKL (mixed lineage kinase domain like pseudokinase)
- TICAM2 (TIR domain containing adaptor molecule 2)
- TMED7-TICAM2 (TMED7-TICAM2 readthrough)
- H3P23 (H3 histone pseudogene 23)
